# ZNF624 (zinc finger protein 624)

Organism: Homo sapiens
Source: ChEA3 tissue library, endocrine glands
Content: genes co-expressed with the factor in samples of this tissue

Co-expressed genes (300):
RP11-80I15.1, CTB-33G10.1, PRH1-PRR4, RP5-878I13.1, PTPRVP, RP11-159H22.1, STAG3L4, GPR18, RP11-851M3.1, TMLHE, RPL27AP, RP11-165N19.2, NAT1, RPL12P39, RP11-64K12.1, RPL34P23, TPT1P10, HMGN2P11, TRMT11, RPS24P6, RP11-58A11.2, TRMT112P3, VSNL1, AC016577.1, RP11-760D2.7,
RP5-1057J7.1, RPL29P7, AC090602.2, PRH1, RP11-195C7.2, CTD-2213F21.1, RPS4XP20, RPL7P30, RP11-173A6.2, RP11-591L14.1, RP11-227H15.7, RPL21P3, CTPS2, AC091654.7, ATP5PDP1, HNRNPA1P21, HMGB1P45, RP5-854E16.2, RP11-731J8.1, RP11-501C14.9, AC094019.4, RPL21P67, RNF216P1, EIF4A1P2, CTC-448F2.3,
TMEM14A, NFU1, COX20P2, RPL21P106, AC013429.5, RP11-214N15.5, OSTCP4, RPL21P9, RP11-113C12.2, RP11-516A11.1, PLPPR1, ARL14EP, AC093107.7, CHCHD2P6, PPT2-EGFL8, RP6-218J18.2, LDHAP5, ZNF181, RPL23AP11, RPL21P2, HSPD1P8, RPL23AP55, CCT5P2, PMS2P1, ALOX12P1,
NUDT2, RP11-30K9.1, AC015977.5, ZKSCAN4, AC017079.4, A4GNT, RP11-332O19.2, RPL27AP8, NACAP5, HMGB1P30, RP11-777B9.1, RP11-484D2.3, TM4SF20, RPL23AP61, KB-1247B1.1, NPIPA3, PDCL3P5, RP3-405J10.2, RALYL, RP11-810D13.1, RP5-882O7.4, CIAPIN1, CWC27, RPS10P20, CREM,
HSPA8P4, PPIAP7, NPM1P41, RPL9P28, HSPA8P18, LSM3P2, AC097711.1, UBE2T, RP11-83J16.3, RPL5P20, SHCBP1L, DZIP3, RPS26P52, PSMC1P2, RP11-730G20.2, RP11-85G20.1, ARHGAP18, GAPDHP27, RPL36AP21, AC007563.4, RPS12P23, RP1-49C23.1, ADIPOR1P2, RP11-778J16.2, SNRPEP3,
BRME1, RPL22P22, RSPH14, RP3-393E18.1, AC005795.1, RPL21P65, DYNLL1P2, RP11-488L18.1, TMSB15A, AC007899.3, FAM185A, AL590762.11, HNRNPA1P59, CACYBPP1, NIF3L1, MYL6P2, NTNG2, RP11-366L18.1, GJD4, KRT18P61, SMIM18, CYP4A11, KIR2DP1, SINHCAFP1, MMP21,
GARIN2, ALG1L11P, IGLV5-52, EIF4A1P4, UBE2C, RPS26P8, CTC-209L16.1, RP11-152C15.1, ALG1L10P, NUFIP1P1, RP4-761I2.5, RP11-1036F1.1, AC002069.5, RPL14P3, RHOXF1P3, CTC-463N11.1, RP11-561C5.4, PPIAP10, HCRTR2, RP11-512F24.1, HMGB1P16, RPL7AP15, OR52A4P, RP11-417L14.1, RPS4XP4,
RPS4XP11, RP11-489M13.1, RP13-88F20.1, RP4-566D2.1, HNRNPA1P64, OR4K3, EPCIP, RPS10-NUDT3, RP11-54D18.4, RPL7P46, PTTG3P, NPM1P48, ZSCAN32, RPL27AP5, RPA2P3, VDAC3P1, KIF4B, RPL6P9, C19orf81, RP11-166N6.3, RPL21P112, AKNAD1, RP11-697N18.1, TOX4P1, AC087650.1,
RPS6P7, VPS26AP1, MZT1, RP11-93L14.1, RPS26P55, RPL7AP57, RPL21P126, RP11-395L14.17, RP11-429P3.2, PABPC1P8, MAP2K4P1, RPLP1P13, HSP90AA5P, RP11-295P9.2, RPL17P41, GPS2P1, ATP5MC1P4, AC006116.13, RP11-445P17.5, RP11-38G5.3, RPL5P26, RP11-561B11.1, RP5-1174J21.2, ACTBP9, SNRPEP5,
ATP6V0E1P2, RBISP2, HMGB2, HNRNPDP1, EEF1B2P7, RP11-182N22.7, RP1-273G13.2, TMPRSS11A, PDCL3P1, XXBAC-BPG34I8.3, AC009963.6, RP11-114H23.3, RP3-455H14.1, ARMC8, RP11-219I21.1, RP11-489C13.1, RPL37P25, AC004066.2, RP11-23B7.4, RPL21P116, RPL23AP37, GAPDHP69, RPS27P26, HMGB1P11, RP11-734E19.1,
NPM1P6, RPSAP27, AC010894.4, SLC9B1P3, RPL23AP89, TMA16P1, TBC1D3JP, RP11-129H15.1, BTF3P4, RP11-363I22.3, MAIP1, IL1R2, PGK1P2, CTB-2L9.1, RP11-719L21.1, RPL31P35, RPL21P123, RPL7L1P8, RPL35P3, FAM185BP, ATP5MFP3, GCSHP4, CROCCP1, RP1-6P5.2, RP11-401E9.3,
C1DP5, RPS20P21, CTC-458A3.1, VDAC1P2, ACTG1P16, AC009414.1, TEX56P, RP11-402L1.12, PKP4P1, ATP5PDP2, RPL30P5, ELMOD2, ADAM1A, PDCL3P3, AC105402.3, PRIMPOL, RP11-3K24.2, RPS20P24, ATP5F1CP1, AC092651.1, RP11-51F16.9, RP11-464D20.2, RPL9P32, ZNF807P, TRMT10A
